Organism: Homo sapiens
Source: Harmonizome dataset NURSA Protein Complexes
Set type: protein complex
Association: protein-protein complex associations by identification of protein in complex recovered using IP-MS
Measurement: protein complex by immuno-precipitation followed by mass spectrometry

Genes (45):
- EFTUD2 (elongation factor Tu GTP binding domain containing 2)
- UBQLN4 (ubiquilin 4)
- HSP90AA1 (heat shock protein 90 alpha family class A member 1)
- ESYT2 (extended synaptotagmin 2)
- GTPBP10 (GTP binding protein 10)
- VIM (vimentin)
- CASP14 (caspase 14)
- MAD1L1 (mitotic arrest deficient 1 like 1)
- TRIP13 (thyroid hormone receptor interactor 13)
- UBQLN1 (ubiquilin 1)
- PCBP2 (poly(rC) binding protein 2)
- DCD (dermcidin)
- TUBB4B (tubulin beta 4B class IVb)
- PRKAR2A (protein kinase cAMP-dependent type II regulatory subunit alpha)
- TUBB (tubulin beta class I)
- ITCH (itchy E3 ubiquitin protein ligase)
- EIF4A2 (eukaryotic translation initiation factor 4A2)
- TUBB2A (tubulin beta 2A class IIa)
- CELSR1 (cadherin EGF LAG seven-pass G-type receptor 1)
- TOP2A (DNA topoisomerase II alpha)
- DSP (desmoplakin)
- TUBB6 (tubulin beta 6 class V)
- TUBB7P (tubulin beta 7 pseudogene)
- CEP83 (centrosomal protein 83)
- EIF4A3 (eukaryotic translation initiation factor 4A3)
- HSP90AB1 (heat shock protein 90 alpha family class B member 1)
- LRRC56 (leucine rich repeat containing 56)
- GTF2I (general transcription factor IIi)
- TUBA3E (tubulin alpha 3e)
- KIF14 (kinesin family member 14)
- HSPA8 (heat shock protein family A (Hsp70) member 8)
- HSPA5 (heat shock protein family A (Hsp70) member 5)
- NUMA1 (nuclear mitotic apparatus protein 1)
- HSPA1B (heat shock protein family A (Hsp70) member 1B)
- FRAS1 (Fraser extracellular matrix complex subunit 1)
- RUVBL2 (RuvB like AAA ATPase 2)
- DSG1 (desmoglein 1)
- EEF1A1 (eukaryotic translation elongation factor 1 alpha 1)
- RPS4X (ribosomal protein S4 X-linked)
- SNTA1 (syntrophin alpha 1)
- RBBP7 (RB binding protein 7, chromatin remodeling factor)
- EIF4A1 (eukaryotic translation initiation factor 4A1)
- DDB1 (damage specific DNA binding protein 1)
- DDX17 (DEAD-box helicase 17)
- HSPA6 (heat shock protein family A (Hsp70) member 6)

Gene list: EPI-1605-1 (PIK3CG)
